methiothepin
Homo sapiens, DSigDB

Evidence: text mining of abstracts

Genes named with it (2):
- CD52 (CD52 molecule): PMID 21514998, 24744730, 21964383, 21403818, 24324783, 19995401
- HTR4 (5-hydroxytryptamine receptor 4): PMID 19837141, 21964383, 21964383, 23741451, 24324783, 24330075
